Curated Gene Ontology annotations of one organism
Evidence codes: ISS sequence or structural similarity

host cell plasma membrane (cellular component, GO:0020002)
- SH (Small hydrophobic protein): located in, ISS

virion membrane (cellular component, GO:0055036)
- SH: located in, ISS

Organism: Mumps virus strain Urabe vaccine AM9
